PD232133
Homo sapiens, Probes & Drugs

Targets (11):
- RORC (RAR related orphan receptor C): biochemical pActivity 5.25
- APOBEC3G (apolipoprotein B mRNA editing enzyme catalytic subunit 3G): biochemical pActivity 5.54
- LMNA (lamin A/C): biochemical pActivity 4.55
- KDM4E (lysine demethylase 4E): biochemical pActivity 4.45
- HTT (huntingtin): biochemical pActivity 5.05
- PHKA2 (phosphorylase kinase regulatory subunit alpha 2): biochemical pActivity 4.85
- GFER (growth factor, augmenter of liver regeneration): biochemical pActivity 5.1
- PTPN11 (protein tyrosine phosphatase non-receptor type 11): biochemical pActivity 5.4
- HPGD (15-hydroxyprostaglandin dehydrogenase): biochemical pActivity 4.55
- POLB (DNA polymerase beta): biochemical pActivity 4.5
- BLA(TEM-2): biochemical pActivity 5.32
